PKIB (Homo sapiens): relations recorded in MSigDB transcription factor motif sets

PKIB has its expression controlled by E4F1; GABPA; GABPB2.